# phosphatidylcholine acyl-chain remodeling

Organism: Saccharomyces cerevisiae S288C
Source: Gene Ontology annotations
Aspect: biological process
Evidence codes: IMP mutant phenotype

Remodeling the acyl chains of phosphatidylcholine, through sequential deacylation and re-acylation reactions, to generate phosphatidylcholine containing different types of fatty acid acyl chains.

Genes annotated directly (3):
- GPC1 (glycerophosphocholine acyltransferase): acts upstream of or within, IMP PMID:30514764
- ALE1 (lysophospholipid acyltransferase): acts upstream of or within, IMP PMID:39730635
- PLB1 (lysophospholipase): involved in, IMP PMID:23501167

Identifier: GO:0036151
Synonyms: phosphatidylcholine acyl-chain remodelling
Parent terms: is a phosphatidylcholine metabolic process
